Organism: Homo sapiens
Source: Harmonizome dataset Reactome Pathways 2024
Set type: pathway
Association: protein-pathway associations from curated pathways
Measurement: association by literature curation

Genes (13):
- AGER (advanced glycosylation end-product specific receptor)
- APP (amyloid beta precursor protein)
- CAPZA1 (capping actin protein of muscle Z-line subunit alpha 1)
- CAPZA2 (capping actin protein of muscle Z-line subunit alpha 2)
- DDOST (dolichyl-diphosphooligosaccharide--protein glycosyltransferase non-catalytic subunit)
- HMGB1 (high mobility group box 1)
- LGALS3 (galectin 3)
- MAPK1 (mitogen-activated protein kinase 1)
- MAPK3 (mitogen-activated protein kinase 3)
- PRKCSH (PRKCSH beta subunit of glucosidase II)
- S100A12 (S100 calcium binding protein A12)
- S100B (S100 calcium binding protein B)
- SAA1 (serum amyloid A1)

Gene set: Advanced glycosylation endproduct receptor signaling
Link: https://reactome.org/PathwayBrowser/#/R-HSA-879415
